Organism: Rattus norvegicus
Source: Reactome, Enrichment Map gene sets
Note: members projected from human orthologs

Genes (2):
- Aqp7 (aquaporin 7)
- Aqp9 (aquaporin 9)

Pathway: Transport of glycerol from adipocytes to the liver by Aquaporins
Identifier: R-RNO-432030.1
